Gene set: Encephalocraniocutaneous lipomatosis ORPHA:2396
Species: Homo sapiens
Database: Enrichr library Orphanet Augmented 2021
Set type: genes associated with a disease
Resource: http://www.orphadata.org/

Genes (102):
SV2A, VASH2, UBTD2, SMAD5, PURG, GJC1, GAP43, IGFBPL1, NUDT10, MYEF2, TNPO1, CRMP1, CACNG7, SFRP1, SOCS5, SLC7A3, ZNF423, DZIP1, CRISPLD1, KRAS, SPIN1, INPP5F, RCN2, CDH2, EXOC5,
NAP1L1, MMP16, TNKS, PTPRG, GJA1, NUDT11, ARL5B, UCHL1, PHC1, MAP1B, IGDCC4, SEPTIN11, SLC39A10, PCDH18, TMEFF1, INA, TMEM35A, CACHD1, FERMT2, TCEAL7, TMSB15A, PRTG, MAGEL2, LRCH2, FZD7,
TENM3, FGFR1, NECTIN3, FAT3, TMEM47, AASS, NREP, PIK3C2A, WNK3, CACNA2D1, RAB3B, COL11A1, DCLK1, GPR161, PHF6, SHISAL1, CDON, VAT1L, HSPA13, GPRASP3, TERF1, NLGN1, MAGED4, CHN1, FEM1B,
PGAP1, MAGED4B, IL17RD, TRPC4, MTCL3, FAM171B, RASSF8, HDAC2, GFPT2, FGF2, PAQR3, ABI2, PPP2R5E, SGCB, DPYSL3, PNMA2, TUBB2B, GLI2, CBX5, NKAIN1, EXTL2, ELOVL4, SACS, AKAP12, ST8SIA2,
ROR1, NAP1L3
